ZBTB17 (zinc finger and BTB domain containing 17) (part 3 of 3)
Homo sapiens, TFLink, small- and large-scale evidence

Targets, continued:
RHOT2, OPN3, BNC1, ARL15, AGO4, CEP170, RAB8A, OCEL1, ANXA5, ACTL6A, TCEA2, PRKG1, CEP63, CEACAM7, VEPH1, ZNF488, ODAD3, KMT2A, C8orf44, UACA, TMEM167B, TLE6, ATP6V0B, LOXL3, WDFY3,
NUBP1, SLC35F2, NDUFA13, RAB38, BAP1, LIG4, ATF7, DENND2B, GSTA4, POMK, S100A1, LHB, PFDN6, FAU, EPS8L1, ABHD11, AP2B1, PAIP1, BRAP, RNF43, SRPRB, SLCO4A1, CAPN1, CASP8, HSD17B4,
THOC6, CSMD2, ARIH2OS, PRKCE, HDDC2, ELOVL4, ZNF571, PPP1R12C, RAD1, MTERF2, VDAC2, PSAT1, RNASEH1, BMAL2, CDKL3, RPS3, PKP2, CSKMT, CDH18, VILL, PMPCA, ARHGDIA, GPR180, MAP3K1, SEMA6A,
CYP4F12, SIKE1, CLCN3, LYN, DEGS1, SLITRK2, LMBRD2, WASHC4, BMPER, GRIK3, ZNF296, AKAP10, WASF3, FAM162A, POLG, USP8, SDCCAG8, CCDC50, DCAF17, ZMYM2, TRAV8-4, COPB2, HOXB3, GDF9, FBXL18,
RPS27, C22orf46P, SDHB, GOSR1, NYNRIN, PKM, NTN1, GDNF, SSBP1, APBB3, ERICH1, ZNF217, VCPIP1, SKP2, JUN, CDK5, ADARB2, SRSF5, SRRT, CTNNB1, CRISPLD2, POLR3G, EIF4A2, GGPS1, GNS,
RNF13, DCAF5, INO80, MEIS3, BCL7C, SLC35A1, PDIA6, RND1, ATOX1, MKNK2, C1orf53, ZNF749, TMED4, DMKN, LACTB2, EBF2, SLC25A44, NAPG, SMAP2, MXD1, ATP10A, HSPA8, ARL8B, PKDCC, CEP72,
POPDC3, LAP3, RAD9A, HECTD1, KIF1B, ERV3-1, MYLIP, IFTAP, NR4A2, PDCD5, VANGL2, PRPF8, NQO2, TACC2, COL7A1, SUSD6, HS3ST1, PIGX, PHGDH, CTSH, JOSD1, CSF1, CRAT, RING1, GPBP1,
SCN7A, ADRA1A, ZFAND2A, MAP3K9, TM2D3, ARFIP2, RARS1, OTUD6B, SYCP2, COQ10A, HFM1, ALG8, ZNF404, STARD7, YIF1A, INIP, DCLRE1B, DNAJB2, TSPAN10, HCFC1, DNAH7, SUPT3H, QTMAN, NMT2, MACC1,
SCN5A, CASTOR1, SEPSECS, ZNF407, MXI1, MGME1, ANKS4B, ARHGEF17, ZFYVE1, CELF2, DNAJB12, HOXC13, BAZ1A, CFAP418, TUBA1B, PPP2R5A, RBFOX3, SVIL, SDCBP2, TRIM35, KLHL20, IPPK, ZC2HC1A, CCS, ATP5F1A,
ZBTB18, TBXA2R, ZNF875, PLA2G6, MBTPS2, RBM28, H3-3A, NBEAL1, STRA6, PLEKHA5, TLCD3B, TMEM60, KLHL12, TPM2, TCTN3, DUSP6, CDC25C, PARD6A, EXOSC3, BAALC, GTF2IRD1, CHMP4A, COX18, TOMM6, FAF1,
TMEM144, ANKRD13D, TMED9, RPS26, GNPTG, CREBRF, TFB2M, CLPX, TNS1, NBPF9, UBC, ZNF585A, DPCD, MFAP3, APOBEC3G, TUFM, KLK10, USB1, RBM34, PACSIN1, S100A16, MFSD12, COMMD8, CPE, GTF3C5,
WASL, MAMSTR, TEX10, OAZ3, LRSAM1, PER3, LYSET, SRSF11, SET, GOLPH3L, ZNF575, HPDL, TICAM1, CXXC1, SPTY2D1, NAB1, SNX7, CDKN1A, FBXW8, NT5C3A, ADAMTS18, SCUBE3, NIT1, SLC39A7, HSPG2,
IQANK1, FZD5, DGKE, BTBD17, MTRF1, CBX3, EXD1, KNL1, PLPPR5, ARL3, FNIP1, ZNF34, CMTR2, TMEM63B, KLHL3, UTP6, GBP5, GAP43, SLC39A9, SIX1, ASB2, CYLD, CHRNA3, BARHL1, MATCAP2,
SACK1A, MAP3K19, DAGLA, DLD, GM2A, HDAC11, PSMC1, HKDC1, DNAJB6, PITPNM2, CABIN1, DHX9, ZNF24, CAPRIN1, CSGALNACT1, NPRL3, SCAMP3, ANGPT1, ETNK2, KIF12, C5AR2, BBC3, NABP2, MPDZ, DNAAF1,
SLC2A9, ZNF230, RAVER2, BAZ2B, CA4, CLIP1, POLR2G, SKA3, NEURL2, TRAF3IP2, IFT20, UTS2B, GBA2, FAM111A, HIKESHI, RHBDD3, FAM216A, ISY1, LIMCH1, NRXN1, XRCC2, NICOL1, ATPAF2, CTTNBP2, BFSP1,
APOOL, RETSAT, STXBP1, PCSK7, PRPSAP2, SLC30A6, BCL6B, GDPD5, CCSER1, CD8A, SLC16A13, MOCOS, DIP2C-AS1, PRPF18, FZD3, AGFG2, CDIPT, OGDH, ARSG, CNTLN, LSM2, AAMP, ZNF707, HILPDA, POC1B,
KCNK1, POLR2J3, TECR, PSMB6, NEK1, SPATA12, SETD3, SPTSSA, NDUFAF3, TIMP1, PMM1, ATP6V0D1, HJV, PUS1, KCNIP2, PAPOLA, ZFR, BBS1, SPG21, ZNF518A, GREM2, CD320, NEO1, OGFOD3, SCAI,
CDK2AP1, PURB, GJB5, DYNLRB2, KIF3B, DUSP23, TMEM91, SPRED2, RAB39B, AMN1, ATP5MF, ZFYVE27, ZNRF2, IRF6, VPS51, HSPE1-MOB4, POLD4, LEF1, HMGXB4, GRM4, NKAPD1, NUDT5, BCOR, TRAPPC1, MED13,
TMEM184C, HEXIM1, ZNF570, KYAT3, TNFRSF1A, VPS29, CCT4, STX16-NPEPL1, LAMA5, DRC8, GLI3, STX4, ZNF263, PER1, LTAP1, TOMM20, CMBL, MCM3AP, ALDH1L1, PCLAF, TCF3, IGLV9-49, NTRK3, FBRS, TNPO2,
DRC4, GLA, SPOCD1, GZF1, ALDH9A1, TMEM205, ASPG, CHP1, NEURL1, SACK1D, GXYLT2, NR6A1, MTARC1, OAS3, PIMREG, TSGA10, TYW1, NT5DC1, GPC1, DDIT3, RHOBTB3, B3GALNT2, PLAC9, TMOD1, ZNF786,
MRPS21, HAPLN1, POGLUT1, MC1R, RFX2, IL17RB, VDR, VPS37A, TSLIG2, TBC1D4, GEMIN7, GNAI3, ZNF431, DUSP11, DBI, ZNF503, DOCK7, CHCT1, FTSJ1, IRAK4, CDKN2AIP, METAP2, COL13A1, LMX1B, PRELID3A,
TP53BP2, HMGA2, RABGAP1L, THUMPD2, REXO1, SRSF3, ARID1A, ZNF879, UNC5A, MAP3K12, GEMIN6, PTPN13, SEMA7A, PANK1, CDK19, IL15, TMEM50A, ISL2, LARGE1, MON1A, ANAPC5, TMUB2, ZBTB26, LITAF, MCCD1,
GNAQ, TSLIG3B, ABCB8, THUMPD3, FAM229B, COMT, AOPEP, SNX16, TP73, HEXIM2, FTO, PRIM2, TMEM265, CTH, LRRC27, PTGES3L, MT1X, FPGT, BCAP29, TSTD1, SEL1L3, TXNDC11, NAMPT, IARS1, SMOC1,
POLM, TMLHE, LASP1, C3, COMTD1, UQCR11, TLK2, RET, ZMYND12, TIGAR, AGA, KLC2, CARS1, PBX1, ZNF281, TCF12, STOML2, FAM8A1, ALG1, DOP1A, LY6G6E, RPL36A-HNRNPH2, PRKN, KCTD3, CA9,
OCIAD1, NLGN2, WWC1, CDAN1, TMEM127, XRCC3, WWP1, TXNDC5, TP53I11, RTBDN, SLC35A2, HEXD, CHD1, SGMS2, MTCP1, NSMCE1, RNF212, MAGIX, PEBP1, TMEM82, GOLT1A, SPIN3, GEMIN4, ZNF852, CDC25B,
BNIP2, SLC22A4, NLK, CBX2, KCNIP1, SSBP3, NELFE, NAP1L5, HADHB, AACS, MUC1, CCDC97, FAM124A, LYRM1, TMTC1, HSPD1, DUSP5, RAB27A, ZSCAN18, UROD, INTS10, THAP4, ZMAT5, PSMD7, AURKA,
ZNF490, FER, SULF2, NDUFA7, MYO9B, DCAF12, COQ2, SLC39A4, CCNH, XPO7, ELOVL7, TSC1, RGL1, SLC12A8, TMEM130, HS1BP3, ATOH1, INO80E, DEPDC5, CAPN10, FAAH2, CDC42EP5, ARL13B, BICDL1, IGHV1-3,
CLCF1, ATP8B3, P4HA1, TMEM248, CTTNBP2NL, RBX1, SLC25A16, CDR2L, SLC26A6, PPP1R37, CIAO2A, RNFT1, PARD3B, RAB5A, TOMM5, ARHGEF37, RFC3, UBN1, BAX, ANO6, TMEM40, SOHLH2, ZNF341, H2AC20, RAMP1,
KNTC1, IER5, BCKDHA, ATP6V1C1, RARS2, LIMS2, NACC2, DPH7, NSMF, DEMA1, CCDC47, C9orf78, KCNIP4, MZT1, SLU7, C1orf50, SEM1, FLAD1, LACTB, GPANK1, ADAP1, RPL7L1, RHOA, TXNDC12, ZFYVE26,
CCNG1, MAP2K6, USP28, ANTXR2, TATDN2, USP48, ABCE1, BCDIN3D, SYNC, CEP120, ALDH6A1, ZNRD2, CST2, PRMT2IP, MYL5, MEGF11, TNRC6B, NFE2, DCLK1, SBNO1, ZNF365, LEPROTL1, FBXL2, RBPMS, IL1R1,
MAP2K2, HIP1R, GALM, SRP9, KCNAB2, ATP5MJ, NFIB, NOL7, COL9A3, CEP95, ID1, UBE3B, CD274, FARSB, MORC2, TTC1, SLC50A1, SRSF2, LARS2, CEP19, NOTCH2, SFN, GATA6, FTCD, RRP8,
PSMD14, SCN4B, OXCT1, TP53I3, PPP1R12B, PDP1, ZMYND11, ZNRF1, STK32A, TUNAR, POLR3B, MED18, DNAJB11, ALKBH4, LY6G5C, NCK2, CTSV, TTC9C, TMEM131L, FDX1, RP9, ENPP2, HTRA2, SV2B, PICALM,
WDSUB1, ATP6V1G1, SNX10, TCFL5, NFKBIL1, SOCS2, RIMOC1, STMP1, MCM5, GNGT2, SPRY4, MID1, SAMD4B, LYPD5, PTGIS, MYH9, WDR89, FAAH, NAPRT, RHOB, MASTL, PRDX6, ERP27, SNAPC4, KIF2C,
PPFIA4, LSM4, TNFRSF10A, IFT80, LINS1, KIF2A, F13A1, BPIFC, PCNX4, ABI2, MRPL33, NEUROD4, CNTD1, GET1, SF3B5, SENP7, KIRREL1, ZNF613, LTA4H, NGEF, SRRM5, PXN, FOXN3, WDR24, AGBL5,
SPAG7, CDK9, ORC4, OSBPL1A, SSPN, PIN1, HDAC9, ARHGDIG, TANGO6, GPR101, SESN1, CTNNA3, CCDC57, ZSCAN23, LRIG3, FZD9, PAF1, ZNF346, C1orf74, TLX2, POU2F1, ITGB2, SEMA4G, FUT2, MYG1,
KCTD1, DISP2, GTPBP4, RAB3GAP2, TCTA, SOX2, PC, PRXL2B, RAB35, ZBTB38, RTN2, GPR157, EID2B, PANK2, SRR, MYO1B, TRIM41, VEGFB, RAD23A, PPP4R3B, ZNF891, ANKRD23, DPP10, C18orf32, HMBOX1,
FBXO7, RRP1B, GTF2F2, GNPAT, FBXL13, NDUFAF1, USP38, LIMK2, NCAPD2, RBM7, PMEL, RAB40C, KDM6B, MYO15A, COA6, SCPEP1, C1QL4, SH3TC2, ANK2, NGF, MTIF2, MRPL1, STRAP, RPL9, BARX2,
TEAD2, MED1, RPS20, GRIN3B, EFL1, ATN1, NIBAN2, NOS3, TENT2, ZNF394, SNX11, NUDCD1, UPK2, RNF130, UCHL3, P4HB, DHX58, PITPNB, SHC1, NUCB2, TWF2, PRR12, CCNT2, GRIN2C, RPS10-NUDT3,
TLR5, CCND2, ZNF846, MAP2K1, FSTL4, MRI1, APOL3, ZNF33B, ADGRB1, CHD2, CD46, TET3, MAN2A2, NRG2, RPS12, PTPN6, ACTG2, BCAS4, RB1CC1, ATG9A, ANXA4, ZC3H4, DRC2, RNF121, TBC1D8B,
KHK, ERBB3, ANKHD1-EIF4EBP3, CPPED1, VPS4B, ZNF227, RPL30, CMSS1, DKFZp434P228, UCHL5, SYT5, IDH2, LSM7, LIN28B, LGALS3BP, GLIPR1L1, KMT2C, THAP12, EPS15, IFT81, SYT12, ADGRF1, PCDHB16, TM6SF1, GTPBP2,
NUP85, MAP1LC3B, XRN2, EVI5, BBS5, SYNM, CTNND1, CNTNAP2, STIM1, BORCS7-ASMT, YWHAE, RO60, UBE2D3, VWA8, SUPT5H, LRATD2, ADGB, HM13, TERF2, FBXO28, SLC66A1LP, CNST, E2F6, ZFP90, SENP6,
STARD13, ACTR3B, SCP2, ATP11B, TTYH1, RTF2, ANKRD40CL, RAD17, GDF15, EGLN2, NOG, CXCL16, LMAN2, SLC38A6, PELI3, TGFBR2, S1PR4, MAP1LC3A, ABI3, ADGRG7, TIMM29, VCF1, G3BP2, ARHGEF19, SERPINI1,
S100A10, RFT1, BTBD1, DNM1L, PCCA, ACOT2, IK, POLH, C2CD2L, SSNA1, PAMR1, UTP3, ACSL4, ALK, MLH1, CAPN8, DNAJC3, USP16, VSTM2L, SLC20A1, PKIG, HYKK, RFESD, PRDM1, VPS13C,
ACSF3, HMG20A, CNDP2, DCAKD, COXFA4L2, DHTKD1, SLC30A10, NWD1, GDAP2, CERS2, TMEM101, HMGN4, CNIH4, TTC23, ALDH3A1, MAPK1IP1L, VPS28, ALG10B, NDUFA8, USP47, BECN1, HMCN1, UFSP1, HNRNPA2B1, CEBPA,
ODF2L, PDE4D, PIK3CB, PTGES3, PNP, ARMH4, HOXC9, NXF1, MYOM3, GCN1, RUVBL1, ZNF628, AGL, KTN1, SPIN1, ZFAND1, CCDC169, HEG1, MYH10, ARRDC1, SF3B2, BRK1, CEP128, ACIN1, NCKAP1,
NFKB2, RSAD1, NFYA, TM4SF5, ZFP91, PPP2R5E, CDC16, TBC1D19, FAM227B, GSTA3, ADRA2C, SSH2, NEDD8, ZCCHC14, MBD4, EEFSEC, MRPL51, RWDD1, PCDHAC1, CYP27A1, RPLP1, SVBP, GNPNAT1, EPB41L4B, THSD4,
KIF22, C8orf33, FAM178B, SLC16A1, ABCF3, IFNAR1, C11orf98, SOX13, KATNBL1, BCL2L12, TFAP2C, SPEF1, TGIF2, RHOV, TREX1, ZNF440, NUP205, BRCC3, TNS3, PSMG4, HYAL1, TTYH2, MESD, PATZ1, HIF1A,
MPI, CLPP, RUSC2, PHC2, NUP42, AUNIP, TTLL12, SPRYD4, MAD2L2, SYNJ2BP, BOD1L1, FANCG, ZNF71, TNS2, DUSP9, GOLGB1, XRCC6, IQGAP1, APOBEC3H, NCAPD3, PIWIL1, PCBP2, CIC, INF2, ARHGAP45,
ISG20L2, RPS15, BET1L, ZNF41, CACHD1, ZNF212, RDH14, KLF15, LCMT2, PLXDC2, FZD1, PKN2, CNPPD1, PPM1F, LMF2, TACC1, IBA57, METAP1, PSME3, LARP1, HBP1, RALY, ADAMTS19, KCNN4, JUND,
CMPK1, DCUN1D4, RPL10A, CAMKMT, CNEP1R1, EIF2B2, KCNIP3, TRAPPC13, FTSJ3, MEF2B, ZNF398, MAP3K2, SGSM1, FOXK2, RUVBL2, MICU1, YOD1, SBK1, RRP1, MEFV, UBR4, RPS29, WDR48, SCAP, H2AC4,
KPNB1, SFXN2, ASXL1, ANKRD13C, MKS1, HERC4, HOXA5, NRARP, ZNF326, TUFT1, HEATR5A, TAF5, USP35, APPBP2, RAPGEF1, PPM1H, PRDX1, LGI2, CCL2, ZFP36L1, CEP85, IL11, DUS3L, SEC63, H2BC18,
ADAMTS9, CHRNE, SLC25A14, PWWP3A, MAFK, SHC3, UQCC4, TEX264, PUSL1, RASSF8, GADD45B, MAPKAPK2, ZNF184, MTERF1, C1RL, LYRM9, FBXL14, CAND1, SLC39A6, COPE, PRTFDC1, TRPM7, TEX22, ZNF830, RPF1,
ARHGAP17, RAB2B, EIF2A, ARL4A, ADAMTS6, H2BC21, RAF1, MKNK1, PATL2, TRIM56, ONECUT1, TXNDC17, MIB1, ELP1, ZCWPW1, MRPL13, NBPF19, RNF144B, HMGB1, RBM4B, ATP6V1G2, CDH11, LINGO1, STARD10, DLL1,
DDAH1, DPY19L4, LYPLAL1, THUMPD1, ADAMTS17, SPRING, DDX19A, TM9SF2, ZCRB1, RBM5, CDC6, PRMT9, UPK3BL1, EDN3, PLCB3, CALD1, BACE2, ZNF621, HSPA9, DEAF1, PCBP4, RNASE4, PLAC8, DSP, SAMM50,
LBHD1, NCBP3, CHML, SYNJ2, CLTCL1, HBM, NDUFB5, TRNT1, PA2G4, BLOC1S5, AGPAT5, MST1R, CWF19L1, CC2D2B, RHOD, RNF187, ASGR1, KLF5, NUCKS1, ERBB2, UBE2E1, MAP3K11, WDR36, STAMBP, SPATA6L,
EDEM2, TMEM260, ACOT7, PARVG, GANC, FLT4, GLCCI1, HIPK3, PINX1, PIK3R3, GRM2, ATP10B, ADPRM, MIR9-1HG, ADGRA2, GRIPAP1, BMP7, SLC19A2, VIRMA, DCP1A, RGS9BP, TMEM242, NDUFB9, NALF1, JMJD4,
HACD2, DESI2, AARSD1, SELENOM, CPNE8, RTCA, RTL5, CTNNA1, SULT1A2, TRIM27, MED10, RFTN1, HS3ST3B1, ABCC10, ABHD2, TMPO, YPEL4, ZSWIM2, PDE3A, RSRP1, EIF4G1, VAV1, DRC7, DUT, DENR,
CCDC38, SIAE, NME2, CASP7, RPUSD2, RPH3AL, DCAF10, SOX14, SAMD8, TMEM253, SPECC1L, CENPQ, TSC22D4, HDAC4, LLGL2, PLBD2, CCDC102B, ENOPH1, CENPP, FBXW7, EXOC1, RXYLT1, TRAM1L1, PLK2, SOX15,
ZNHIT1, NSUN6, NEDD4L, GPC2, PUS10, NFKBIZ, HLCS, CYBA, TRAJ31, PLAUR, DCLK2, C8orf82, TERF1, REPS1, TBC1D5, VPS35L, TVP23B, CNOT7, CCNL1, TRMO, GNG8, PPP6R3, ATP1A3, ABI1, LGR4,
ZNF580, FNBP1, MCM4, VPS26A, TMEM45A, LARS1, MSANTD4, SUGP1, CACNB3, RRP7A, GLDC, IL17RD, FOXK1, FBXO33, MAP3K13, AREL1, TAS2R1, IMP3, ZKSCAN2, ADAM11, TPMT, SH3BGRL, KIF15, DZIP1L, INTS2,
IPO9, SNRPD1, CDKN2B, CHCHD4, SLC27A1, HEMK1, PCNX3, ERG, MPV17L2, THYN1, IFITM2, ZNF565, CCN2, UTRN, B3GALT4, FBXO24, STAT1, ZMYND10, TRMT1, IER3, RIF1, DSTN, METTL17, SLC9D1, TDRP,
PPP1R16A, CHODL, DBNL, CCDC121, RHOG, VWA5B2, EXO1, SLC22A5, MGST3, PPP2R1B, AKIRIN1, ZDHHC20, PPP1R14C, SCAMP5, NCKAP5L, PPP2R3B, FBXO44, LRRC23, TAF8, PRSS51, TNKS, RAD52, ARSJ, SERF2, JOSD2,
DEPDC4, ZNF865, RPLP2, SKIC2, EDAR, EIF1AD, SLC38A10, MATCAP1, MYO10, TTLL7, ATL1, GHRHR, PGBD4, INTS9, DNALI1, FKTN, SF3A2, TBC1D9, UBE2A, MAPK1, YAF2, PCID2, PIN4, SH3D19, ECSIT,
XPA, CRACR2B, LILRB1, DNAJB5, ZCWPW2, UBE2R2, ZNF461, CYB5A, KCTD18, ZNF689, ZC3H18, PLEKHA3, CD300LD, SOCS4, COP1, USP10, GPATCH2, MX1, KCNJ11, APH1A, RWDD2B, PPIP5K2, AFF1, BUD13, ELOB,
PNKD, MAPK8, CTU1, STK17B, ZNF133, DET1, DNAJA1, ZNF527, MARVELD1, MYO1E, SMG5, IZUMO4, MTX1, MARK3, ZC3HAV1, CDH5, COX7C, METTL25B, SLC6A9, ARVCF, GTSF1, HIF1AN, SLC35F3, POLDIP3, LCP2,
TAB3, MEF2D, GLB1L, EMC7, CITED4, CYTH4, MSI2, DUSP2, RBM4, PTK2, CYFIP1, RFK, SYAP1, ENTPD6, HPCAL1, FLYWCH1, FGF11, FYN, CCT6A, DEPP1, SPTAN1, GTF2H5, RRP12, CLCN5, BCORL1,
CAPZB, PNISR, ACTR1B, PHGR1, SAXO5, MPPE1, CCNO, NCAM1, PRR7, MISP3, DDR1, UNC5C, ST6GALNAC6, ACOX3, NBAS, NOP2, ZNF843, SLC25A51, FST, CNIH2, HCFC2, YWHAG, ABLIM1, C19orf48P, IGSF9,
CRIP3, BTRC, CAPN2, FIP1L1, ST6GALNAC4, WDR64, DDB1, TFAM, MEX3C, LUC7L3, SOD2, MZB1, MTMR4, LMAN1L, SLC2A3, TTC24, RPS13, CNTNAP1, ARPC2, SLC33A1, SHROOM1, TMEM87A, C1QL1, UPP2, MAN2C1,
CHD4, ARHGEF39, GATAD2B, CSF3, AKT1, PTGS2, RNF6, MTCL3, STAT3, MTLN, SNUPN, ELK4, NCF4, ZGRF1, TMEM106B, LHX1, COX5A, RAB11FIP2, AURKB, ZNF512, PTPN1, SEPTIN8, H2BC11, MRPL24, DEK,
TMEM39B, SYVN1, ZDHHC7, MEX3A, TRUB1, MRPL38, CENPU, TRMT10B, CTNNAL1, UNC5B, CCNC, TPM4, PLCE1, POFUT3, PIK3AP1, COLEC11, PUS7L, G6PC3, CCAR2, SELENOF, PRSS35, EMP1, KIF3A, FMNL1, KCTD13,
CCDC43, LEPR, ZBTB1, MXRA8, CDC7, HDAC3, BMP4, TNK2, SLC35B1, PDLIM7, DPF3, FOXF1, ATAD2B, ST3GAL1, SIN3B, MUCL1, AP2S1, TAF1C, NMNAT1, RCAN1, BROX, SDAD1, NAE1, RAB13, UBN2,
MAP3K14, ZSCAN25, EGR3, PLEKHH3, KSR2, COX7A2L, UNC119, COPS7A, FKBP1A, NUDCD2, CHEK2, CHPF2, PRORP, SPTB, CEP43, USP54, JADE1, ZNF443, KIAA0513, HSPE1, TKT, ZC3H12A, CXCL6, HCFC1R1, NISCH,
PDIA5, SEMA4B, CILK1, NOVA1, CD99, GNAI2, VAT1L, GALNT4, TOR1AIP2, PROCA1, SHOX2, STK16, PTPRF, ENDOG, SNX18, NOP58, PRC1, TAPBPL, ZNF426, RPL41, CACNA1C, BRPF3, OAZ1, IARS2, RPS3A,
SMAP1, VMA21, HEMK2, ANKRD34B, EXT2, RIN3, ZNF784, ERGIC1, IFT88, NBN, MMS19, PEX7, PCP4, PHLDA2, NPDC1, SLC71A2, LGR6, LRRC8A, EIF2S2, FKBP3, NCAPH2, NDUFA5, GUF1, FBXW2, PIGC,
VAMP8, THAP1, MNAT1, BLOC1S3, INSM2, KCNJ8, TRIM46, ACTN2, RSF1, KDM4B, AKT3, MRPL46, MAP1S, TRMT11, HTR5A, CEL, CCL4, PGK1, NEDD8-MDP1, ZNF226, FRRS1, SP3, HAGH, EP400P1, EIF3A,
OCA2, TECPR2, RAP1A, SPDL1, HPS3, ST3GAL6, MAPK8IP1, ACBD5, ATP5F1E, DNPEP, C11orf24, YIPF7, DCTN5, CNTFR, ZNF410, LPP, RMP64, AFG2B, ESCO1, CXXC4, DKK1, ZNF292, HOMER3, EXO5, DENND4C,
LYPD6, S100A3, TMEM134, LRRC49, FGFBP3, POLG2, TXNL1, ACTR1A, CDCA5, IGHV3-73, CXADR, ATAD3A, DAD1, ZBTB11, ALG14, HSD3B7, ATP6AP1, DDX18, SHANK1, ZDHHC14, UBB, ZNF584, KBTBD11, FBXO3, DNAJB13,
CASK, FLRT3, SYT1, MCC, ZFHX3, SMC1A, PFDN1, MDN1, RAB1A, PCTP, YIPF2, IL4I1, PLCH1, CENPS, DNAAF5, HEATR5B, HYCC2, EFNB1, NFYC, EFHC1, XPO1, SAMD3, ARHGAP28, RNASEH2C, ROBO3,
DDX42, ELOVL6, NSUN4, RDH5, MYL6B, PLXDC1, DCTN4, FMN1, RALB, IL31RA, NCOA4, LRRC59, UFC1, KALRN, GPR146, NPR2, TTI1, ZDHHC16, BRME1, EIF4ENIF1, GJA3, CUX1, TMCO4, TGOLN2, TOR1A,
MT-CO1, PMF1, P3H2, SRRM1, CCDC142, PBXIP1, SPART, SDHAF1, RNF141, UBTD2, FERRY3, SMTNL2, STON2, DHRS13, RAB11FIP4, KRT32, TOP3B, ATP6AP2, PTPRM, VSTM5, UQCRC2, SSR2, SLC38A11, OR1G1, VTI1A,
TLE5, WDR25, HECW1, ITPRIP, CLN8, WNT2, FGD4, NAF1, OSBPL8, RPL5, PRR15L, ZBED3, PIH1D2, STYK1, PPP2R5B, ADO, ARPC1B, TESMIN, TMC4, MGRN1, METTL6, ENY2, IL12RB2, CNBD2, GLI2,
STAT2, NFRKB, INPP5D, WDR5, ARMCX6, MNT, C1D, SAXO6, CHPT1, CCND1, CRIP2, NKX2-1, SSH1, C14orf39, GULP1, NUCB1, FAAP24, MFSD8, DLGAP4, PAX6, TP53TG5, POP1, CBX4, ST3GAL2, RPL7A,
NUDT13, ELP6, PAQR4, QPCTL, MPHOSPH10, CSAG1, AXIN2, PRRG2, UGT8, AMPH, NTAN1, PRMT5, DPM2, POLR3H, RNF8, NFAT5, TJAP1, MED23, TMBIM4, ST13, MRPS9, ATG2A, CHD9, MICAL3, TIA1,
DXO, FADS2, PPME1, LXN, VAMP7, FRMD4B, CPEB4, DNTTIP2, PHF1, PON2, UVSSA, FLVCR1, SLF1, KCTD5, TBC1D10A, ZNF789, CDC14A, CAPN7, THOC5, LINC03040, MB, HSPA5, PEG10, NUP98, PITPNM3,
CACTIN, STING1, HSPA1L, MRPS31, CIAO2B, HNRNPC, ACOT8, C15orf61, ARL14EP, CCDC74B, IAH1, PPP6R1, FUT3, WASF2, MSLN, ABHD17C, TAOK1, ACP2, GYS1, MAN1B1, DPH6, S100A6, COX7B, NUCLEOLIN, RNF146,
USE1, ZEB1, MDGA2, PTK6, PRMT2, SLCO3A1, SC5D, AP2A1, STAG3, GFRA2, MPLKIP, CNOT6L, PLSCR1, RAPH1, C14orf119, PISD, KMT2E, COX6A1, ITGA5, SNAP29, KHDC4, CCDC107, ARFGEF2, ELAPOR1, ANKRD46,
PSTK, HNRNPH2, PIPOX, RIOK3, CALML4, SCN3B, GPHN, CSTPP1, PCDHB2, NOL4L, MYO19, REPIN1, FSAF1, MINK1, FRAT2, KRR1, THRA, PRAME, LINC02961, MTCH2, ATG4D, HNRNPAB, PABPC4, KIAA0586, STK11IP,
BCAS2, UMPS, C1GALT1C1L, TYMP, TSN, BFAR, DRC10, NDRG3, CAPS2, CAPRIN2, MAD1L1, CELF1, JAK1, TRIM6, FBXL5, NDUFC2-KCTD14, RAD21, ADTRP, HNRNPF, EBP, WDR13, SAFB, BCLAF1, DLX6, RTEL1,
ZNHIT2, BMP8B, SNRPD3, CAST, RGL2, HNMT, HERPUD2, PPP2CA, ZNF423, C9orf85, NDUFAB1, PHOSPHO1, SHANK2, TNFAIP8, EPDR1, RABIF, IKZF4, FNDC7, RPS5, PLA2G15, SLC24A1, SKP1, RPL3, H2BC4, LNX2,
TXLNA, CDKAL1, PIP5KL1, LPIN3, GSTP1, RCAN2, PITRM1, FNDC3B, CYREN, TFPI, HOXA3, TRIB2, MRPS7, BIVM, SPECC1, POMT2, DSN1, SERINC4, UTP20, DHX37, ANKRD10, TSKU, NUTM1, WDR11, UBXN2A,
EIF5, SLC4A7, ETHE1, COQ10B, SMNDC1, NKTR, CAMTA1, NELL1, NAA20, REEP4, RTL6, ARHGAP24, PAFAH2, KPNA5, COBLL1, SLC7A8, PGPEP1, ATP6V1H, CHAD, SGPP1, CACNA2D1, TTF2, UBXN11, ZNF670, INAFM2,
PPIF, MFN1, ZFAND4, NOXO1, MBLAC2, IST1, NEK5, SLC9A8, DEDD, CHAT, DCTPP1, CDHR3, EPB41L4A, KIFC2, PDZRN3, CATSPERD, CTF1, MAP4K3, ZNF785, DNAH3, KDELR1, TMEM150A, ANKS1B, ZNF408, TBKBP1,
EED, RMDN2, UQCRQ, ZNF540, GNAS, GATA2, ABHD13, HROB, PCF11, TRMT1L, H2AC21, CA11, AQP6, CRYAB, ACAD10, CLN6, TCIM, TTC9, CHD1L, CMAS, IFT140, SESN3, LRAT, CX3CL1, IPO7,
PLTP, ARL16, HDAC8, ACTB, GPN3, CA12, EMD, SLC41A1, DHRS3, RAB7B, PLK1, CNTN2, BATF2, GPATCH4, CDR2, CFAP298-TCP10L, TSR1, ZBTB10, EIF3L, SKOR2, RBM39, GARIN1B, REXO4, ZFHX4, MAGEA12,
SYT11, ITGB8, DCTN6, GLG1, ECE2, RBM42, ELAVL1, PPIL4, PKIB, KBTBD6, TSEN54, MTRFR, EEF1A2, MRPL45, ALAS1, SNX8, SLC4A8, TCEANC2, UBE2L5, ANKRD24, TRAPPC5, UBE2K, BLMH, ASAP3, CCDC39,
COPZ1, ZBTB37, CMC4, GHDC, CDON, KANSL1, LMTK2, CCN5, MATR3, CYFIP2, NELL2, UBOX5, OGFR, KCNV1, FHIP2B, NUF2, CCL27, ZC3HC1, CCNJL, RPL34, PRDM4, HRCT1, AHCYL1, VARS2, AP3S1,
AIG1, MTMR9, CMC2, UCP2, CCDC177, CACNG7, GNL1, ASNS, RBL2, EPN1, TMEM154, RBM25, SIRPA, SCAF11, VLDLR, CENPBD1P, EVL, ULBP2, LCMT1, FAHD1, FOXP2, SYNJ1, TOMM22, SCO2, EEF1E1,
ENTR1, SSH3, C4orf36, PBK, NR2F2, SUV39H2, FGGY, BTC, OGDHL, PPDPF, CXCL3, IP6K1, L3MBTL1, ZNF48, FCHO1, PGM2, MC3R, TMF1, SMARCC1, DEF6, ATP6V0E1, SPATA4, LIAS, PRRC2C, QTGAL,
CACUL1, PLD6, BRWD3, HIPK1, BPHL, KDM1B, IL17RA, ANP32B, NAPEPLD, TBC1D25, AXDND1, HSPA2, ARHGEF1, STOX2, HBEGF, TMEM126A, DMRTA2, RAD54L, UBL4A, DOLK, WDR62, CEP104, DDX17, CIMAP3, NUP35,
COXFA4, ADHFE1, SMARCA2, SNRNP25, TAC4, ESRP1, MARCHF4, FEZ2, SUMO1, CYTH1, SAFB2, WDR17, LDLRAD3, OLFM2, BAG6, SKIDA1, ODAD1, RPS27L, ZNF646, DGKA, KIF26B, NPM1, UGGT2, TSPYL2, CFAP65,
NR1H3, ZNF514, COPG2, TCN2, INTS1, MAP3K6, PALLD, RAB33B, CDC26, FOXI3, CAGE1, CFAP184, FBLIM1, FKBP8, SGO2, GAL3ST1, VASH1, PFKL, TIMM22, FASTKD2, MAP7D1, RBMS3, BOD1, UQCC6, MAPK12,
ANKRD13C-DT, FAM186A, GMDS, SCAPER, EPM2AIP1, EDEM1, SP4, HIC1, PPP1R35, INTS6, GFM2, EVA1C, FADS1, FSIP1, CREM, WDR59, PDCL, TMEM102, MORC3, ZNF644, SF1, STARD9, DARS2, MBD5, PCBP1,
RELA, TMEM37, GTF2A2, TINAGL1, SLC12A5, PUS7, SYNCRIP, MACIR, YBX3, PGAP3, DISP1, OSTN, E2F4, KIF13B, RPL13A, CDC40, ETF1, NKX6-1, IFT74, MCAM, AGPAT1, HEY1, KMT2D, LAMB2, LTBP1,
PCYT1A, CTC1, RASAL1, H2AZ2, PPP5D1P, RAC3, RPS10, TAF6L, RSPRY1, BACE1, LTBR, NSRP1, PARL, RUNX1, PALD1, F2RL1, MCM8, KEAP1, ARMC10, TIMM13, HIBADH, TBC1D16, SLBP, GGA3, ADAMTS13,
CLSPN, FGFR1, ZNF670-ZNF695, PLEKHJ1, ARHGEF12, XKR9, CNBD1, EEPD1, RPL15, RPN2, SNRPF, RELN, PDE8A, PPP1R13L, CPT1C, TGFB1, CCDC127, DRC9, CLCC1, CCT7, PSMG3, GNAI1, ERBIN, TM9SF1, PAPLN,
CLBA1, CTSD, DPEP1, TTK, BBX, B3GNT4, PAXX, TNFAIP1, GREB1L, LAT2, BCL11A, PSMD4, WEE1, TAF4B, EMX1, TNNI3K, BCL2L1, CLCN2, ABLIM2, TRIM6-TRIM34, ARL2, ARL2BP, ESF1, PPP4R2, ZNF669,
STON1, MTMR7, CTNNBIP1, AKAP17A, SLC71A3P, ZNF222, HSDL2, PIM3, RETREG1, KRT15, CASP9, MTA3, FERMT1, PHF6, BTF3, BRI3BP, TZMP1, PELP1, SPOCK1, PTPA, AGO3, CYRIB, TTC14, MRPS18C, MVP,
GAS6, FASTKD1, KIF20A, RCC1, ST20, XKRX, LYPLA2, CARINH, TRMT6, ZNF491, CFB, GALNT14, TRIB1, AEN, CLK2, TRIP4, IKBKE, FIZ1, IGF2R, WWC2, TXNDC15, XPNPEP3, COG1, SYTL1, SEC22C,
LDLRAP1, ASIC3, GABRB2, BIRC2, NDUFAF6, SMC6, ADRA1D, CGN, CHURC1, PMVK, LCE1B, SRA1, PGBD2, SCN8A, RHBDF1, TRIM9, GLIPR1L2, TNPO1, TMEM116, NAA16, DCP1B, MAST1, C10orf143, RFXANK, SLC49A4,
PRMT1, GRK6, DIS3L, RPS27A, CCDC148, TARBP1, TXN, CSTF2T, TRIM59, ETNPPL, SASS6, EML2, VMA12, MTBP, WRN, TJP2, CCAR1, ILKAP, ANGEL1, ERG28, JMJD8, APC, GRSF1, PRPF38A, NPR1,
KIAA2013, PLXNC1, ZNF528, SUN1, EOGT, HMGXB3, SEPTIN2, OXTR, DOK1, AIMP1, STT3A, COX11, EHD3, CCDC28A, DNAL1, TMEM72, GALNT18, C1orf174, EIF2B3, DNAH2, ZBTB12, DACH1, PIK3C2B, CFL2, ZFAND6,
NFE2L2, VMP1, WDR83, H3C1, ID2, EPHA6, DNAH14, SLC30A1, SIK2, POGLUT2, TRIM15, FHAD1, UQCRH, EIF4EBP2, SLC36A1, DAXX, BLOC1S1, SLC38A1, RPL37, POLR2K, ATOH8, HSDL1, FAM199X, CLNS1A, CCDC24,
ELP5, IL20, NAA40, RPL35, EYA2, RWDD4, TATDN1, FGFR4, NDUFV3, CBX5, C1orf198, NPAT, H2AC25, PRICKLE4, SUPT16H, STPG1, KCNH1, TIMM17B, APOBEC3D, LRRC52, HDGF, MED22, MISFA, PAIP2B, POU6F2,
C19orf47, MYO9A, CHCHD3, ZC3H13, PSMA3, RBPJ, SYBU, HMGCR, STMN3, CCDC92, GMPR, SEC22A, EP400, ZCCHC4, TOP6BL, MAP3K10, ATL3, MRPL11, DUSP7, FGF21, LRFN4, TRAK2, MRPL48, GHRH, C5orf47,
NUDT21, CFAP61, CCKBR, LRP4, CDS1, PREX2, POLR1C, MLEC, HDAC7, MPND, SEPTIN1, MRPS14, CREB3L2, RPLP0, NSD1, HLA-A, HAPSTR1, STX10, ONECUT2, DNAH6, DENND4A, SBDS, PKD2, ARHGEF7, KLF4,
CEP170B, MKKS, SNX15, NUDT17, IFT122, LHFPL5, MICB, TSHZ1, AP1AR, KDM8, FAM161A, HNRNPUL2, SLC16A10, DIP2B, ZSWIM3, POLE4, BRD10, RPL23, ERCC6L2, PWP1, CPLANE2, CCN3, RIC3, HNRNPUL1, TMEM128,
SAMD14, PSD, CEP89, AP4M1, WDR87, RPL18, ZNF70, OAT, PAN2, SLIRP, SMAD7, EXOSC7, TAB1, ETV3, MKRN2, PARP3, BRD2, LAMTOR4, LSM11, MAGOH, ZNF251, SLC67A1, TMEM243, C2orf92, ABCF1,
GNG3, SPIRE2, SLC25A19, GUCY1B1, RGS20, DHCR7, IL5RA, LRR1, ZNF800, SOX9, USP20, AHCTF1, LBR, SNRPC, POLR1B, SECISBP2L, CFAP96, SOX12, RNF111, RBM38, RIOK2, ARMC9, SMIM33, PIP4P1, TFG,
BBS9, CYP26B1, HOXB7, LMBR1L, NRGN, SFXN1, RASL11B, INTS14, CIPC, PGBD5, CLUH, TRMT112, NDRG2, MRPL53, COG2, CTSB, GPBP1L1, MRO, UBE2S, NFKBIB, AKT2, MTHFD2L, IL34, BGLAP, NAXE,
AK6, KDSR, MKRN1, EXOC6, SURF1, LIPT2, ARMH3, CDC42SE1, KHDRBS3, PDE1A, FKBP4, ROM1, NAALADL1, TICAM2, HOXA10, CBLN3, NRIP1, UBXN4, C2orf42, FUBP3, MBD6, IGFBP7, MAPKBP1, PDS5A, PITHD1,
BANP, SKA2, LRP6, ALMS1, NOSIP, KLK7, PSMB10, ZNF585B, ZC3H8, SPC24, ZNF641, RPP14, FBXW11, KPNA2, TUBB2B, CHN1, CUL2, STAU2, TUT1, DDX3X, C6orf52, TRIM29, FAM78B, MRTFB, AGPS,
GCDH, TMEM63A, TTC4, SLC36A4, GOLGA1, FKBP7, EHD2, HSF1, WDR12, PELI2, TAOK3, RACK1, AHCY, PCSK5, KIFC1, CRK, MED29, DAP3, PITPNM1, FSD2, TMEM164, NLRX1, ALPK1, UBAP2L, HS3ST3A1,
CKAP2, PPARGC1A, PXMP2, PPARGC1B, DTNA, TXNIP, NAB2, ATP11A, ZRANB2, ZFP1, SNX2, NDUFAF5, DNAJC2, LRRC46, BYSL, TRIM25, PARP8, ARHGAP1, ENPP1, PAX2, SEC16A, ALDOA, ZNF138, CD276, TPD52L2,
CHRNA5, CBL, YPEL3, ALDH1A3, KCNK10, TEX15, ING2, INTS12, LSS, SH2B1, TMTC2, CCDC42, CLK1, PLXNA2, MRPL19, CD6, SPRED1, JAK2, SIDT2, SLC4A2, PROKR1, CREB3L1, EBNA1BP2, HP1BP3, LRRC41,
LTF, ATP6V1B1, IPO13, SP7, TMEM222, HMGN2, CALR, APOBEC3C, LRRN3, TAF1, C1orf35, TCF7L1, BCS1L, ZNF174, LAMC1, PLEKHB1, KIAA0753, SNX17, JRK, DNAJC1, FZD10, DPP8, ATF7IP, GRK3, RDH10,
SPMIP8, KLF6
